Charcot-Marie-Tooth disease type 4G
Saccharomyces cerevisiae S288C, Alliance of Genome Resources disease annotations

A Charcot-Marie-Tooth disease type 4 that has material basis in homozygous mutation in the HK1 gene on chromosome 10q22.

Identifier: DOID:0110196
Synonyms: Charcot-Marie-Tooth disease, autosomal recessive, type 4G; Charcot-Marie-Tooth disease, demyelinating, type 4G; Charcot-Marie-Tooth neuropathy type 4G; CMT4G; hereditary motor and sensory neuropathy Russe type; HMSNR
Parent terms: is a Charcot-Marie-Tooth disease type 4; is a autosomal recessive disease
Evidence codes: IEA electronic annotation

Associated genes (5):
- EMI2 (putative glucokinase): implicated via orthology, IEA based on HK1 (Hsa)
- HXK2 (hexokinase 2): implicated via orthology, IEA based on HK1 (Hsa)
- HXK1 (hexokinase 1): implicated via orthology, IEA based on HK1 (Hsa)
- GLK1 (glucokinase): implicated via orthology, IEA based on HK1 (Hsa)
- NGK1 (hexokinase): implicated via orthology, IEA based on HK1 (Hsa)
